# autosome

Organism: Mus musculus
Source: Gene Ontology annotations
Aspect: cellular component
Evidence codes: IDA direct assay

Any chromosome other than a sex chromosome.

Genes annotated directly (3):
- Sycp1 (synaptonemal complex protein 1): located in, IDA (part of spermatocyte; existence starts and ends during pachytene) PMID:28031483
- Sin3b (transcriptional regulator, SIN3B (yeast)): located in, IDA (part of testis) PMID:16787967
- Mael (maelstrom spermatogenic transposon silencer): located in, IDA PMID:16787967

Identifier: GO:0030849
Parent terms: is a chromosome
